corneal endothelial dystrophy
Homo sapiens, Rat Genome Database disease ontology annotations

A corneal dystrophy that affects the corneal endothelium and/or the descemet membrane.

Identifier: DOID:0060443
Synonyms: dystrophy of corneal endothelium; endothelial dystrophy
Parent terms: is a corneal dystrophy
Child terms with annotated genes: congenital hereditary endothelial dystrophy of cornea (1); Fuchs' endothelial dystrophy (9); CORNEAL DYSTROPHY, PUNCTIFORM AND POLYCHROMATIC PRE-DESCEMET (1)
Evidence codes: IAGP association of genotype and phenotype

Genes annotated directly (1):
- SLC4A11 (solute carrier family 4 member 11): IAGP from ClinVar; IAGP from ClinVar PMID:16767101

Further genes annotated to more specific terms (9):
- PRDX3 (peroxiredoxin 3)
- ZEB1 (zinc finger E-box binding homeobox 1)
- AGBL1 (AGBL carboxypeptidase 1)
- CDKN1A (cyclin dependent kinase inhibitor 1A)
- CLU (clusterin)
- C3 (complement C3)
- TCF4 (transcription factor 4)
- COL8A2 (collagen type VIII alpha 2 chain)
- LOXHD1 (lipoxygenase homology PLAT domains 1)
